# Androgen estrogene progesterone biosynthesis

Organism: Rattus norvegicus
Source: PANTHER Pathway, Enrichment Map gene sets
Note: members projected from human orthologs

Genes (9):
Cyp19a1, Hsd17b1, Hsd17b2, Hsd17b3, Hsd17b6, Hsd17b7, Lipa, Soat1, Soat2

Identifier: P02727
